Organism: Drosophila melanogaster
Source: Gene Ontology annotations
Aspect: biological process
Evidence codes: IGI genetic interaction; IMP mutant phenotype

Genes annotated directly (5):
- EcR (Ecdysone receptor): involved in, IMP PMID:16284119
- Fit1 (Fermitin 1): involved in, IGI with Fit2 PMID:23690969
- Fit2 (Fermitin 2): involved in, IGI with Fit1 PMID:23690969
- abd-A (abdominal A): involved in, IMP PMID:16284119
- wupA (wings up A): involved in, IMP PMID:16432241

Further genes annotated to more specific terms (4):
Col4a1, LanB1, sd, tin

GO term: cardiac muscle tissue development
The process whose specific outcome is the progression of cardiac muscle over time, from its formation to the mature structure.
Identifier: GO:0048738
Synonyms: heart muscle development
Parent terms: is a striated muscle tissue development; part of heart development
Child terms with annotated genes: cardiac muscle cell differentiation (4)
